Organism: Canis lupus familiaris
Source: Gene Ontology annotations
Aspect: biological process
Evidence codes: IEA electronic annotation

Genes annotated directly (2):
- MTG1 (mitochondrial ribosome associated GTPase 1): involved in, IEA
- MTG2 (mitochondrial ribosome associated GTPase 2): involved in, IEA

GO term: regulation of respiratory system process
Any process that modulates the frequency, rate or extent of a respiratory system process, an organ system process carried out by any of the organs or tissues of the respiratory system.
Identifier: GO:0044065
Parent terms: is a regulation of respiratory gaseous exchange; is a regulation of system process
Regulates: regulates respiratory system process
